PMC9010342-NIHMS1739907-supplement-Supplementary Table 2.Xlsx-2 Signature genes-TP53 Mutation Signature Genes TP53
Homo sapiens, Enrichr library Rummagene transcription factors

Study: PMC9010342
Set type: gene sets mined from supplementary tables of open-access papers
Resource: https://rummagene.com/

Genes (347):
OLA1, BOD1, SEPTIN11, UHMK1, DSP, PTMA, RAD21, CKAP2, NUSAP1, PLEKHB2, ILF3, PIK3R3, GSTP1, SMC2, BUB3, KHDRBS1, LBR, FOXI1, AKIRIN1, VCP, CSE1L, CBX1, GNL3, PSMA7, ATP5PD,
CENPW, PTTG3P, PGRMC1, EBNA1BP2, CALM3, TUBA1C, DDX39A, SNRPD3, HSPD1, GNG4, IDH3B, CBX5, EIF5AL1, CCT5, PNRC2, JPT1, NOC2L, BOD1L2, CDK11B, RHEB, CCT6A, IFI44, CDK1, LMNB1, CHCHD2,
SAE1, SDHB, MORF4L2, HLTF, CKS1B, AURKA, SMARCC1, BIRC5, EPRS1, DHTKD1, POU2AF3, CCNG1, IFI27L2, MAD2L1, SNRPB, FAM111A, NDUFAF4, ELAVL1, CEP70, HNRNPA3, TMEM222, PCNA, KPNA2, HSP90AA4P, TCP1,
IARS1, PSMD1, CDCA4, EIF2AK2, FBXO25, GTF2F2, NAP1L4, CCDC137, TUBB2B, ITPA, H3-3A, NIFK, PTTG1, RPA1, SLC25A11, ZWINT, CCNB1, SNRNP40, MX1, RRM1, VRK1, KNSTRN, RUVBL1, HNRNPR, MIS18A,
HNRNPCL4, PRDX1, SYNCRIP, ZMPSTE24, LMNA, KDM1A, MARCHF7, FSCN1, CENPF, PTTG2, PSMC3, TMEM11, HNRNPCL2, LZIC, SF1, TAF11, PAK2, HDAC1, MAP2K3, SYCP2, CDKAL1, RFC4, PDRG1, SRSF2, IFI27L1,
TMEM106C, NUCKS1, CDK11A, LYPLA1, SNRPA, FBLIM1, SRSF4, C1QBP, PRRC2C, MAGOH, ARPC1A, RRP1, IP6K2, ACTL6A, ACTB, GLO1, KYNU, ILF2, CALM2, KATNA1, HSP90AA1, HNRNPCL1, KPNB1, PSIP1, TPR,
GID8, CHCHD2P9, XRCC5, HINT2, PFN2, MRPS15, CTNNA1, EIF4A1, MAPRE1, CCT2, MCM7, TMEM14DP, EZH2, HNRNPC, ANXA1, ACAT2, ASRGL1, RBM3, TUBB, CHTOP, COPRS, TPX2, HDDC2, YTHDF2, NME1,
DDAH2, RAN, PCLAF, STMN1, MAD2L2, LSM2, ABCF1, KNOP1, AKR1A1, TUBA1B, RANBP1, EIF4E2, HNRNPA2B1, ATIC, PHGDH, PTBP1, HTATSF1, HMGA1, PSMC5, RAD51AP1, CGAS, HMGB3, COMMD4, TMPO, UBE2S,
KIF5B, MFHAS1, EXTL2, TMEM14B, ZKSCAN1, PAICS, ABRACL, MZT1, TUBB4B, SFPQ, UBA5, TPM2, DDX3X, RALGPS2, PDAP1, TIMCC, THRAP3, GPN3, IK, SNRPD1, UBE2J2, MX2, CDC20, HMGN1, SMC6,
ARL2, TOP2A, PNN, BYSL, H2AZ1, PNPT1, NUCLEOLIN, PRC1, HAX1, PARP1, PSMA4, DKC1, ENO1, DEK, CLSPN, SPATS2, EHF, HNRNPAB, TYMS, CCDC34, NRDC, SRP9, RBMX, PANK2, NDUFB11,
HSPB1, GTF3C6, CYCS, PITHD1, NASP, NAA20, RFC3, RIGI, CHMP5, MDH1, MRPL20, UBE2T, HMGB2, NUF2, TPGS2, CENPU, KATNBL1, HP1BP3, H3-5, TK1, SRPK1, CCNB2, ISG15, HOXC6, UBE2C,
TMEM14C, HSP90AB3P, LSM6, CHMP2B, HMGB1, HDAC2, GNL2, IFI27, HSD17B10, TFB2M, MACROH2A1, FKBP4, RNF20, PPP2CA, TSN, COX8A, PLIN2, ECT2, UBTF, LSM4, SMU1, FUNDC2, MRPL19, SF3A3, SUPT16H,
TATDN1, CCT3, TENT5A, PSMA5, PFDN6, PDLIM1, EIF5A, NREP, PSMB3, TXNRD1, SERBP1, NUDT5, PPIA, RCC2, PFDN2, SMC4, DNAJC7, HSP90AB1, HES6, SREK1, COL9A3, HNRNPD, PUM3, ZCCHC17, ANP32E,
ATAD2, CTPS1, H1-2, HSPA14, PSMB2, CKS2, PRKDC, TUBA1A, CSTF3, NDUFB3, CFL1, TMEM14EP, HIF1A, TMEM237, YARS1, ACOT7, RALY, HNRNPM, FLOT1, HNRNPU, SSRP1, NDUFS8
